microRNA set: chondrocyte development
Species: Homo sapiens
Database: miEAA, miRPathDB GO Biological process mature

microRNAs (4):
- hsa-miR-1246
- hsa-miR-135a-5p
- hsa-miR-34c-5p
- hsa-miR-4693-5p
